Phenotype: abnormal insulin secretion
Species: Rattus norvegicus
Database: Rat Genome Database, Mammalian Phenotype annotations
Description: anomaly in the production or release of the hormone secreted by beta cells of the pancreas that promotes glucose utilization, protein synthesis, and the formation and storage of neutral lipids
Identifier: MP:0003564
Parent terms: is a abnormal glucose homeostasis; is a abnormal pancreatic beta cell physiology; is a abnormal endocrine pancreas secretion
Child terms with annotated genes: increased insulin secretion (2); decreased insulin secretion (3)

Genes whose perturbation gives this phenotype (1):
- Lepr (leptin receptor): PMID:16772326

Further genes annotated to more specific terms (5):
Lrrk2, Glp1r, Tbc1d1, Wfs1, Abcc8
